# LAMB2

Organism: Homo sapiens
Source: miEAA, NPInter mature

microRNAs (4):
hsa-miR-217-5p, hsa-miR-25-3p, hsa-miR-409-5p, hsa-miR-92b-3p
